# zinc ion import across plasma membrane

Organism: Candida tropicalis MYA-3404
Source: Gene Ontology annotations
Aspect: biological process
Evidence codes: IEA electronic annotation

The directed movement of zinc(2+) ions from outside of a cell, across the plasma membrane and into the cytosol.

Genes annotated directly (1):
- ZRT2 (low-affinity Zn(2+) transporter): acts upstream of or within, IEA

Identifier: GO:0071578
Synonyms: zinc II ion plasma membrane import; zinc II ion transmembrane import; zinc import; zinc ion import into cell; zinc uptake
Parent terms: is a zinc ion transmembrane transport; is a inorganic cation import across plasma membrane
